Organism: Homo sapiens
Source: Enrichr library GTEx Tissues V8 2023
Set type: genes expressed above or below average in a tissue or tissue sample
Resource: https://gtexportal.org/home/

Up-regulated or higher (100):
- ABCA10 (ATP binding cassette subfamily A member 10)
- ABCA8 (ATP binding cassette subfamily A member 8)
- AHR (aryl hydrocarbon receptor)
- AKAP19 (A-kinase anchoring protein 19)
- ARHGAP39 (Rho GTPase activating protein 39)
- ARHGEF10 (Rho guanine nucleotide exchange factor 10)
- ASPA (aspartoacylase)
- BEST1 (bestrophin 1)
- BIRC7 (baculoviral IAP repeat containing 7)
- BMP8B (bone morphogenetic protein 8b)
- CDH19 (cadherin 19)
- CHL1 (cell adhesion molecule L1 like)
- CLDN19 (claudin 19)
- COL28A1 (collagen type XXVIII alpha 1 chain)
- CYP2U1 (cytochrome P450 family 2 subfamily U member 1)
- DCLK3 (doublecortin like kinase 3)
- DEFB110 (defensin beta 110)
- DEFB112 (defensin beta 112)
- DEFB116 (defensin beta 116)
- EHBP1 (EH domain binding protein 1)
- ENTPD2 (ectonucleoside triphosphate diphosphohydrolase 2)
- FIGN (fidgetin, microtubule severing factor)
- FOXD3 (forkhead box D3)
- GAS2L3 (growth arrest specific 2 like 3)
- GFRA3 (GDNF family receptor alpha 3)
- HSPA12A (heat shock protein family A (Hsp70) member 12A)
- IFNA14 (interferon alpha 14)
- IFNA16 (interferon alpha 16)
- IFNA17 (interferon alpha 17)
- IFNA4 (interferon alpha 4)
- INF2 (inverted formin 2)
- ITGB8 (integrin subunit beta 8)
- KANK4 (KN motif and ankyrin repeat domains 4)
- KIF19 (kinesin family member 19)
- LCTL (lactase like)
- LGI4 (leucine rich repeat LGI family member 4)
- LMTK1 (lemur tail kinase 1)
- MIA (MIA SH3 domain containing)
- MICALL2 (MICAL like 2)
- NEK1 (NIMA related kinase 1)
- OR10G9 (olfactory receptor family 10 subfamily G member 9)
- OR10Z1 (olfactory receptor family 10 subfamily Z member 1)
- OR11H2 (olfactory receptor family 11 subfamily H member 2)
- OR13C3 (olfactory receptor family 13 subfamily C member 3)
- OR13F1 (olfactory receptor family 13 subfamily F member 1)
- OR1L4 (olfactory receptor family 1 subfamily L member 4)
- OR2G3 (olfactory receptor family 2 subfamily G member 3)
- OR2J1 (olfactory receptor family 2 subfamily J member 1)
- OR2M2 (olfactory receptor family 2 subfamily M member 2)
- OR2M3 (olfactory receptor family 2 subfamily M member 3)
- OR2M7 (olfactory receptor family 2 subfamily M member 7)
- OR2T1 (olfactory receptor family 2 subfamily T member 1)
- OR2Z1 (olfactory receptor family 2 subfamily Z member 1)
- OR4C15 (olfactory receptor family 4 subfamily C member 15)
- OR4C46 (olfactory receptor family 4 subfamily C member 46)
- OR4K17 (olfactory receptor family 4 subfamily K member 17)
- OR4K5 (olfactory receptor family 4 subfamily K member 5)
- OR4L1 (olfactory receptor family 4 subfamily L member 1)
- OR4N5 (olfactory receptor family 4 subfamily N member 5)
- OR51A4 (olfactory receptor family 51 subfamily A member 4)
- OR52E8 (olfactory receptor family 52 subfamily E member 8)
- OR5AR1 (olfactory receptor family 5 subfamily AR member 1)
- OR5D13 (olfactory receptor family 5 subfamily D member 13)
- OR5D14 (olfactory receptor family 5 subfamily D member 14)
- OR5D16 (olfactory receptor family 5 subfamily D member 16)
- OR5H15 (olfactory receptor family 5 subfamily H member 15)
- OR5L2 (olfactory receptor family 5 subfamily L member 2)
- OR5T3 (olfactory receptor family 5 subfamily T member 3)
- OR6C65 (olfactory receptor family 6 subfamily C member 65)
- OR6C70 (olfactory receptor family 6 subfamily C member 70)
- OR6Y1 (olfactory receptor family 6 subfamily Y member 1)
- OR8H1 (olfactory receptor family 8 subfamily H member 1)
- OR8H3 (olfactory receptor family 8 subfamily H member 3)
- OR8I2 (olfactory receptor family 8 subfamily I member 2)
- OR8J1 (olfactory receptor family 8 subfamily J member 1)
- OR8J3 (olfactory receptor family 8 subfamily J member 3)
- OR8K3 (olfactory receptor family 8 subfamily K member 3 (gene/pseudogene))
- OR8U1 (olfactory receptor family 8 subfamily U member 1)
- OR9K2 (olfactory receptor family 9 subfamily K member 2)
- PLAG1 (PLAG1 zinc finger)
- PLEKHA4 (pleckstrin homology domain containing A4)
- PLXNB3 (plexin B3)
- POLR2F (RNA polymerase II, I and III subunit F)
- PRAMEF17 (PRAME family member 17)
- PRIMA1 (proline rich membrane anchor 1)
- PTPDC1 (protein tyrosine phosphatase domain containing 1)
- SBSPON (somatomedin B and thrombospondin type 1 domain containing)
- SCN7A (sodium voltage-gated channel alpha subunit 7)
- SEMA3B (semaphorin 3B)
- SHC4 (SHC adaptor protein 4)
- SHH (sonic hedgehog signaling molecule)
- SLC25A48 (solute carrier family 25 member 48)
- SLITRK5 (SLIT and NTRK like family member 5)
- SORCS1 (sortilin related VPS10 domain containing receptor 1)
- SYT10 (synaptotagmin 10)
- TAAR8 (trace amine associated receptor 8)
- THSD7A (thrombospondin type 1 domain containing 7A)
- TLDC2 (TBC/LysM-associated domain containing 2)
- TMPRSS5 (transmembrane serine protease 5)
- USP17L13 (ubiquitin specific peptidase 17 like family member 13)

Gene set: Nerve - Tibial Female 70-79
